microRNA set: positive regulation of prolactin signaling pathway (GO:1902213)
Species: Mus musculus
Database: miEAA, GO Annotations indirect mature

microRNAs (12):
- mmu-miR-129-5p
- mmu-miR-17-5p
- mmu-miR-207
- mmu-miR-338-5p
- mmu-miR-34b-5p
- mmu-miR-381-3p
- mmu-miR-466f-3p
- mmu-miR-467f
- mmu-miR-5101
- mmu-miR-539-3p
- mmu-miR-582-3p
- mmu-miR-9-5p
